Disease: cranioectodermal dysplasia
Species: Homo sapiens
Database: GenCC gene-disease validity submissions
Identifier: MONDO:0009032

Genes (6):
- WDR35 (WD repeat domain 35): supportive (autosomal recessive, Orphanet) PMID:21438135 PMID:22791528
- CILK1 (ciliogenesis associated kinase 1): supportive (autosomal recessive, Orphanet) PMID:40615527
- IFT43 (intraflagellar transport 43): supportive (autosomal recessive, Orphanet) PMID:22791528 PMID:24027799
- WDR19 (WD repeat domain 19): supportive (autosomal recessive, Orphanet) PMID:22791528 PMID:24027799
- IFT52 (intraflagellar transport 52): supportive (autosomal recessive, Orphanet) PMID:26880018 PMID:27466190
- IFT122 (intraflagellar transport 122): supportive (autosomal recessive, Orphanet) PMID:21438135 PMID:22791528
